Organism: Drosophila melanogaster
Source: Gene Ontology annotations
Aspect: molecular function
Evidence codes: ISS sequence or structural similarity

Genes annotated directly (2):
- Pkc98E (Protein C kinase 98E): enables, ISS
- Pkcdelta (Protein kinase C delta): enables, ISS

GO term: diacylglycerol-dependent, calcium-independent serine/threonine kinase activity
Catalysis of the reaction: ATP + a protein = ADP + a phosphoprotein. This reaction is activated by diacylglycerol but not by calcium.
Identifier: GO:0004699
Synonyms: calcium-independent PKC activity; novel protein kinase C activity
Parent terms: is a diacylglycerol-dependent serine/threonine kinase activity
